Organism: Rattus norvegicus
Source: Rat Genome Database disease ontology annotations
Evidence codes: ISO sequence orthology

Genes annotated directly (1):
- Usp48 (ubiquitin specific peptidase 48): ISO from ClinVar; ISO from OMIM

Disease: autosomal dominant nonsyndromic deafness 85
An autosomal dominant nonsyndromic deafness that has material basis in heterozygous mutation in the USP48 gene on chromosome 1p36.
Identifier: DOID:0070605
Synonyms: Deafness, autosomal dominant 85; DFNA85; HEARING LOSS, AUTOSOMAL DOMINANT 85
Parent terms: is a autosomal dominant nonsyndromic deafness
